Gene list: RS411
Species: Homo sapiens
Database: Harmonizome dataset CCLE Cell Line Gene Mutation Profiles
Description: Human B cell precursor leukemia cell line; established from the bone marrow of a 32-year-old woman with acute lymphoblastic leukemia (ALL L2) in first relapse. (BRENDA Tissue and Enzyme Source Ontology, BTO_0004505)
Set type: cell line
Association: gene-cell line associations by mutation of gene in cell line
Measurement: gene mutation by hybrid capture sequencing

Genes (173):
ABI1, ABL2, ADAM12, ADAM17, ADAM28, ADAMTS20, ADGRB3, ADGRG4, AFF1, AKAP12, AKAP9, ALPK2, ARHGEF10, ARID1A, AXIN2, BICRA, BIRC5, BLM, BTG1, CACNB2, CAMK2A, CASP9, CDC42BPA, CDC42BPG, CDK11A,
CDK11B, CDK12, CHD1, CLTC, CLTCL1, CNTN6, COL14A1, CREB3L2, CRTC1, CXCL12, CYLD, CYP3A4, DAB1, DLL1, DNAH8, DNMT3B, DOCK3, DRD2, DYRK1B, EGFR, EIF2B5, EPHA5, EPHA6, ERC1, ERCC6,
ETV1, F8, FANCL, FASLG, FBN2, FGFR3, FGR, FLI1, FMN2, FN1, FNBP1, GNAS, GRIA3, GRIN2A, GRK3, GSK3B, GTSE1, GUCY2C, HDAC2, HGF, HIF1A, HNF1A, HNF1B, ILK, INHBA,
ITPR2, KALRN, KLK7, KMT2A, KMT2C, KTN1, LATS1, LMNB1, LPP, LRGUK, LRP2, LRRIQ3, MAF, MAML3, MAP2K6, MAP3K1, MAP3K14, MAP3K6, MAPK10, MAPK14, MAPK7, MAPKAPK3, MAPKBP1, MARK2, MARK3,
MAST3, MCM3AP, MCM3AP-AS1, MLLT1, MLLT6, MTUS2, MYLK, NCAM1, NEK3, NOTCH3, NPAT, NPM1, NPR1, NR1H2, NSD2, NTRK2, OBSCN, PAPPA, PASK, PAX3, PAXIP1, PDE4DIP, PGR, PIK3C2G, PIK3CD,
PLCG2, PMS1, PMS2, POU5F1B, PPP3CB, PRKCG, PRKDC, PSKH2, PTPRD, PXDN, RAD51B, RANBP17, RAPGEF2, RECQL4, RNF130, RPL22, RPS6KA5, RPS6KB2, RPS6KL1, SLCO4A1, SP140, STAT1, TCF21, TEC, TENM1,
TGFB2, TIE1, TLN1, TMEM123, TNFRSF12A, TNIK, TNK1, TNRC6B, TP53BP1, TRPM6, TRPM8, TRPS1, TRRAP, TSSK1B, TTBK1, TTN, UNC13C, VAV1, VEGFC, WDHD1, WRN, XIAP, YAP1
